Organism: Caenorhabditis elegans
Source: Alliance of Genome Resources disease annotations
Further genes annotated only to more specific terms: 1162
Evidence codes: IEA electronic annotation; IMP mutant phenotype

Associated genes (8):
- fbn-1 (EGF-like domain-containing protein): implicated, IMP (ns67) PMID:25798732
- kin-2 (cAMP-dependent protein kinase regulatory subunit): implicated via orthology, IEA based on PRKAR1A (Hsa)
- mog-2 (putative U2 small nuclear ribonucleoprotein A'): implicated via orthology, IEA based on SNRPA1 (Hsa)
- pezo-1 (Piezo-type mechanosensitive ion channel component 1): implicated via orthology, IEA based on PIEZO2 (Hsa)
- rnp-2 (RRM domain-containing protein): implicated via orthology, IEA based on SNRPA (Hsa), SNRPB2 (Hsa)
- rnp-3 (RRM domain-containing protein): implicated via orthology, IEA based on SNRPA (Hsa), SNRPB2 (Hsa)
- snr-3 (Sm domain-containing protein;putative small nuclear ribonucleoprotein Sm D1): implicated via orthology, IEA based on SNRPD1 (Hsa)
- snrp-3 (U1 small nuclear ribonucleoprotein C): implicated via orthology, IEA based on SNRPC (Hsa)

Disease: connective tissue disease
A musculoskeletal system disease that affects tissues such as skin, tendons, and cartilage.
Identifier: DOID:65
Synonyms: connective tissue diseases; connective tissue disorder; disorder of connective tissue
Parent terms: is a musculoskeletal system disease; is a Skin and Connective Tissue Diseases
Child terms with annotated genes: cutaneous lupus erythematosus (3); arterial tortuosity syndrome (1); autoimmune disease of skin and connective tissue (73); BCARD syndrome (1); bone disease (968); Stickler syndrome (1); congenital vertical talus (2); dermatomyositis (16); Osteopoikilosis (1); cartilage disease (205); fibrodysplasia ossificans progressiva (3); rheumatic disease (221); pseudoxanthoma elasticum (11); interstitial lung disease (163); mucinoses (8); cutis laxa (14); Noonan syndrome (14); dental pulp disease (1); lipodystrophy (27); bullous skin disease (28); collagen disease (100); Peyronie's disease (2); Connective Tissue Neoplasms (353); systemic lupus erythematosus (80); homocystinuria (11)
